Organism: Macaca mulatta
Source: Gene Ontology annotations
Aspect: biological process
Evidence codes: IEA electronic annotation

Genes annotated directly (2):
- SIX4 (SIX homeobox 4): involved in, IEA
- SIX1 (SIX homeobox 1): involved in, IEA

GO term: myotome development
The progression of the myotome over time, from its formation to the mature structure. The myotome is the portion of the somite that will give rise to muscle.
Identifier: GO:0061055
Parent terms: is a animal gross anatomical part developmental process; part of somite development
